NM-702
Homo sapiens, DGIdb

Targets (4):
- ALDH7A1 (aldehyde dehydrogenase 7 family member A1): TTD
- PDE3A (phosphodiesterase 3A): TdgClinicalTrial
- PDE3B (phosphodiesterase 3B): TdgClinicalTrial
- TBXAS1 (thromboxane A synthase 1): TTD
